Kinase: SGK1 (serum/glucocorticoid regulated kinase 1)
Species: Homo sapiens
Database: KEA3, prePPI library
Content: binding partners predicted by PrePPI

Interacting proteins (325):
ABL2 ACVR1 ACVR1B ACVR1C ACVR2A ACVRL1 ADRB2 AKT1 AKT1S1 AKT2 AKT3 ARAF ARL5B ATM ATP1A1 ATP1B1 ATP5F1D ATP6V0A1 AURKA AXL BAG3 BCL3 BRAF BRSK2 BTK
CAMK2D CAMK2G CAMKK1 CAMKK2 CARHSP1 CCNB1 CCND1 CCND2 CCND3 CCNG1 CCNI CD40 CDC37 CDC42BPG CDK13 CDK17 CDK18 CDK2 CDK3 CDKL1 CDKL2 CDKN1B CHEK1 CHEK2 CHUK
CILK1 CLK1 CLK3 CNKSR3 COMMD1 CORO1A CORO1C CREB1 CSF1R CSNK1A1 CSNK1A1L CSNK1D CSNK1E CSNK2A1 CSNK2A2 CSNK2A3 CTNNB1 DAPK1 DAPK2 DAPK3 DCLK1 DDR2 DDX6 DMPK DNAJA1
DNAJA2 DYRK1A DYRK1B EGFR EIF3F EIF5 ELAVL1 EP300 ERN1 ERN2 EZR FANCA FGFR2 FGFR3 FGR FKBP5 FN1 FOXO3 FYN GADD45G GAK GRB2 GRK1 GRK4 GRK5
GSK3A GSK3B HCK HDAC1 HDAC2 HDAC3 HIPK1 HIPK2 HIPK3 HNRNPM HSP90AA1 HSP90AB1 HSPA4 HSPH1 IARS1 IKBKG ILK IRAK3 IRS2 ITK ITPR3 JAK1 JAK2 JAK3 KALRN
KCNJ1 KCTD6 KPNA2 LATS1 LATS2 LIMK1 LIMK2 LMTK1 LRRK1 LTF LYN MAGEA1 MAK MAP2K1 MAP3K11 MAP3K12 MAP3K13 MAP3K14 MAP3K2 MAP3K3 MAP3K4 MAP3K5 MAP3K7 MAP3K8 MAP4K2
MAP4K3 MAP4K4 MAPK1 MAPK11 MAPK12 MAPK13 MAPK14 MAPK3 MAPK4 MAPK6 MAPK7 MAPK8 MAPK9 MAPKAPK2 MAPT MARK1 MARK2 MARK3 MAST2 MAST3 MAST4 MASTL MERTK MINK1 MLLT3
MOB1A MOB1B MSN MTOR MYH1 MYH14 MYLK NDRG1 NDUFA9 NEDD4 NEDD4L NEK10 NEK11 NEK3 NEK6 NEK7 NEK9 NFKB1 NFKBIA NHERF1 NHERF2 NRBP1 NUAK1 NUAK2 OXSR1
PA2G4 PABPC1 PAICS PAK1 PAK2 PAK3 PAK4 PCCA PDGFRA PDGFRB PDK1 PDK2 PDPK1 PDPK2P PEAK1 PHKG2 PIGR PIK3CA PIM1 PIM3 PKN1 PKN2 PKN3 PLK2 PLK3
PLS3 PPP2CA PRKAA1 PRKAB1 PRKACA PRKACB PRKACG PRKAG1 PRKAR2B PRKCA PRKCB PRKCD PRKCE PRKCG PRKCH PRKCI PRKCQ PRKCZ PRKD1 PRKD2 PRKD3 PRKG1 PRKG2 PRKX PSMA6
PSMD3 PSMD6 PXK RABAC1 RAF1 RAP2A RHOA RHOB RICTOR RIOK3 RIPK1 RIPK2 RIPK3 ROCK1 ROCK2 ROR1 RPS3A RPS6KA1 RPS6KA2 RPS6KA3 RPS6KA4 RPS6KB1 RPS6KB2 RPS6KC1 RPTOR
SCNN1B SCYL2 SGK1 SGK3 SIK1 SIK2 SIK3 SLC1A3 SLC8A1 SLK SNRK SOCS3 SQSTM1 SRC STAT1 STK17B STK26 STK3 STK32B STK38 STK38L STK39 STK4 STK40 STUB1
SUMO1 SYVN1 TEX14 TGFBR1 TGFBR2 TMEM184C TRIB1 TRIB2 TRIB3 TSC22D3 TSSK4 TTBK2 TUFM UBB UBC VARS1 VCP VRK3 WNK1 WNK2 WNK4 YES1 YWHAE YWHAQ YWHAZ
